# UUGAAUA

Organism: Arabidopsis thaliana
Source: miEAA, miRBase Seed family mature

microRNAs (2):
ath-miR5649a, ath-miR5649b
